Set: Sequence-specific Double-Stranded DNA Binding (GO:1990837)
Species: Homo sapiens
Database: Enrichr library GO Molecular Function 2026
Set type: genes annotated to a Gene Ontology molecular function
Resource: http://www.geneontology.org/

Genes (762):
KMT2D, SOHLH2, HMX1, DPF1, ZNF99, LMX1A, ETS1, UNCX, POGZ, HIC1, ARNT2, ZNF12, ZBTB32, PER2, MESP2, IRF3, HOXB9, RELA, ZBED4, ARNT, TFEB, HNF1A, GLI3, KLF12, EMX1,
NFKB1, HINFP, ALX1, GFI1, NFYC, DBP, YBX1, KLF15, ARX, ESR1, SOX14, CPSF4, HOXA13, EN1, LMX1B, TFAP4, SOX9, ZNF112, BHLHA15, GLI2, BAHD1, SMAD4, ZNF91, ZBTB45, NR3C2,
BCL11B, SOX3, MTERF3, HOXA5, RHOXF2, ZNF268, ZNF177, HOXA11, SOX18, ZNF704, FOXK1, ZBTB37, IRF1, ATF5, ATF4, ZNF850, FOXE1, NFATC4, ZNF524, FOXP3, CEBPB, TLX2, MNX1, NFIC, HSF4,
KLF3, ZNF768, TCF12, ZNF76, CUX1, IRF4, JDP2, ZNF721, NFE2L2, SIX4, ZFHX3, ZNF32, CDX2, DUX4, NKX6-3, ARID5B, ANKRD23, GMEB1, TNF, RARG, ZNF729, ESRRG, ZNF600, HAND1, POU3F4,
LHX5, NFATC3, SKOR1, TGIF2LY, ETV1, MEIS3, RFX4, LHX9, ZBTB22, E2F7, ZBTB46, RAX, ZNF33B, NR2E1, MSX1, ATOH1, ZNF580, DLX4, POU3F2, ZNF384, PITX2, EOMES, ZBTB14, BACH2, ZNF396,
TAF9, TFCP2L1, ZNF462, BHLHE41, HES6, DHX9, DUXA, CDX4, CARM1, DMBX1, ESRRA, HOXB5, POU4F3, SREBF1, MEF2C, SOX8, ZNF585B, CDK5RAP2, TEF, PROP1, EGR1, ISL1, PAX6, OTX2, IRF9,
TBX21, SOX2, XPA, SCRT2, ZFP1, CRY2, GFI1B, OVOL1, HOXA2, NFKB2, MCM10, SKOR2, SNAI3, MLH3, BHLHE22, ELF2, GSX2, FOSB, NEUROG2, BNC1, BCOR, MEOX1, ZNF594, ZNF449, MEN1,
ZNF410, PBX1, PDX1, ZNF740, MACROH2A1, GLI1, FOXC1, ZNF345, HSF5, ATMIN, SUV39H1, ONECUT3, HOXC12, FOXI1, GCM1, ORC4, HOXC10, GATA3, THRA, SUV39H2, HOXA9, ZNF227, ZNF841, NHLH1, FOXC2,
GATA1, HEY1, CEBPA, PRDM5, MACROH2A2, FEV, HOXD13, IRF7, BSX, HSF2, HEY2, GATA6, VSX1, GATA4, HOXD4, ELF1, ZBTB7A, NR5A2, ZSCAN23, MEOX2, BCL6B, TCF4, KLF4, MBNL2, RHOXF1,
CREB5, TBX20, IRX5, SHOX2, FERD3L, EVX1, SOX10, CEBPD, NOTO, ZIC4, SOX13, FOXA1, DLX3, CEBPG, CREM, ZNF579, ZNF814, ZNF444, NKX2-5, DLX5, SPIB, HES1, TEAD1, LBX1, NR2F6,
DLX6, ESRRB, FOXO3, ALX3, NKX3-1, ZNF787, ZNF668, KDM5A, HOXC11, HOXD9, NKX6-2, EGR4, ZNF574, EGR3, HES7, ZIC5, ISX, NHLH2, NR1H3, HOXD12, XBP1, ZBED1, PITX3, LHX4, HOXB2,
SMAD3, ZNF208, CHD3, SOX30, MSC, PAX8, GLIS1, NEUROD1, FOXL2, E2F4, PKNOX2, DLX1, E2F1, SRF, ZIC3, SMAD6, ARID4A, PIAS1, OVOL2, NR1I2, ZNF521, OSR1, ZNF385D, HOXB1, POU2F2,
TBX15, TP73, PRDM9, VAX2, NR1I3, NFE2, HOXB7, EGR2, TBX18, CEBPE, PRDM1, CLOCK, HDAC5, TFAP2E, HOXA1, CUX2, ELK3, RUNX3, NFYA, KLF17, MAF, BEND3, DMRT1, HOXC9, ZNF544,
CENPB, BHLHE40, E2F2, ZBTB8A, TFE3, ARGFX, ZNF140, CENPC, MYCN, HOXD11, ZSCAN29, TAL1, ZNF771, RFX6, SHOX, NR2C2, THRB, TCF21, SOX4, MEF2B, SOX6, ZNF335, DPRX, NANOG, BRD4,
NKX3-2, ZNF717, ZNF507, CDC6, SIX3, POU6F1, ZFP41, PRDM16, HSPD1, ASCL1, ZNF585A, PITX1, KDM5B, XRCC5, ZNF225, GRHL1, NPAS2, JUN, MBD4, KLF5, REST, ZNF296, ASCL2, MEIS2, TCF3,
HLF, FOXG1, DMRTA1, GCM2, GATA5, GABPB1, OSR2, MYOG, PAX1, FOXQ1, ZBED6, VSX2, BRCA1, ZNF746, ZNF226, HMGA2, FOXK2, ZNF770, GMEB2, ETV5, SP3, PAX2, GSC2, MEF2D, NR2F1,
ZSCAN1, NRL, AHRR, HIVEP1, ZNF48, DDX11, ATF7, BHLHE23, FOXN2, MYF6, TCF7, SPI1, SOX12, HOXC13, NR2C1, ZBED2, KLF16, ZNF501, MSX2, ZNF107, GABPA, HHEX, KCNH2, ZBTB20, NR1H4,
ZBTB26, NR5A1, BATF3, ABL1, CREB3L4, ZNF282, GABPB2, HMX2, SOX7, BARHL1, TFCP2, MBD2, ETV4, DLX2, TCF7L2, IRX3, HES5, ZNF267, MYBL2, PRDM10, HNF4A, FOXB1, KLF10, WT1, RFX5,
ZNF217, BARX2, SIX1, KLF13, LEF1, ZNF174, HOXA7, ZBTB43, ZSCAN4, BBX, NR4A1, ONECUT1, LHX8, ZNF784, ELF4, YAP1, ZNF836, NKX2-1, SP1, LIN28B, CREB3L3, HESX1, ZNF808, VAX1, FOXJ1,
ELK4, ZNF343, LHX6, SOX5, ERG, ZBTB7B, CREB3L1, BCL6, PROX1, TGIF2LX, RUNX2, NFIB, AHR, PHOX2B, ZNF629, ZNF484, LBX2, TGIF1, ZNF658, TBX19, RXRB, RUNX1, ATOH7, ZNF845, DHX36,
SP8, SNAI1, SOX17, SP9, TBX1, OTX1, ZNF75A, ZFP62, SMAD5, IRF6, HOXA6, TAF7, KAT7, ZNF639, ORC1, FOXA2, ELF5, TFEC, TFAP2A, NR1D1, PER3, ELF3, RXRA, ZNF319, ZNF786,
SOHLH1, HMBOX1, RARA, CRX, PAX3, MIXL1, ZNF197, PAX4, FOXR2, ZNF281, ZNF684, ZBTB33, SP2, GATA2, ATF3, RORB, NKX2-8, USF2, ATF6B, CDC45, JUNB, ZNF473, KLF14, POU5F1, TSPYL2,
TBX2, SMARCA2, ZNF713, ONECUT2, ZNF660, HDAC4, DMRT3, ZNF597, YY2, ZNF615, RFX3, NFATC2, ZNF263, HAND2, XRCC6, TCF7L1, SIX6, ZUP1, SOX11, PAX7, MAFG, DMRTA2, HES2, BMAL1, ZFP42,
ZFP64, STAT3, KLF1, BATF, ETV2, SPDEF, ORC2, ZBTB48, SNCA, GBX2, HNRNPU, HOXA10, TEAD2, FOXN1, EMX2, PER1, ZNF568, ESX1, TFAP2C, IRF2, ZNF821, OLIG2, HOXB6, ZNF493, TBL1XR1,
MAX, DRGX, TCFL5, TBL1X, ASH2L, ARID5A, E2F3, CTCF, MAFA, TGIF2, ALX4, ORC5, GSX1, PTF1A, OLIG3, NFIX, MESP1, ERBB4, SREBF2, BASP1, ZNF460, ZNF276, E2F8, GLIS2, TP53,
MSGN1, HOXC8, CREB3L2, ZNF33A, KIF2C, FOXD2, ETV3, KLF6, ATF2, ARID4B, IRF8, ZBTB18, MLX, HSF1, TBX3, IRF5, UBP1, NR6A1, HOXC4, NFYB, PPARD, FOSL1, AR, ELK1, RFX2,
ATF6, KLF11, ZW10, HOXB13, ZNF407, ZBTB12, RXRG, HOXA4, HOXD1, PRDM4, POLA1, ZNF274, DDIT3, NCOR1, HMGB1, HOXD8, FOXO4, HNRNPL, RARB, TFAP2B, FOXA3, ZSCAN31, TBX6, MAFF, USF1,
ZNF513, HOXD3, NR4A2, NEUROD2, ZBTB2, PRRX2, ZSCAN9, LHX1, POU2F3, MZF1, CREB1, MYOD1, VENTX, EVX2, SFPQ, ZIC1, JUND, RFX7, CTCFL, FOXD3, POU1F1, RNF10, ZNF224, BRD7, TLX3,
FOXJ3, RFX1, POU4F1, HSFY1, FOXJ2, NKX2-3, NEUROG1, CDX1, ALKBH2, ORC3, ZNF454, POU3F1, PAX9, HOXB4, BARHL2, ZNF250, IRX1, FOS, PKNOX1, ZNF229, KLF2, DMRTC2, ZNF23, GSC, ZNF606,
TBXT, SIX2, PHOX2A, PPARG, DHX33, YY1, NR3C1, GRWD1, ETS2, ZSCAN5A, TAF2, TBP, ETV7, FOXR1, NFAT5, HOXB8, MTF1, EN2, SCRT1, FIGLA, ISL2, HMGB2, NFATC1, FOXP1, RORC,
HOXD10, CREB3, SNAI2, FLI1, FOXH1, RBBP5, ZNF827, ZSCAN16, MAFK, NR1D2, ZNF43, ZNF782
